Organism: Homo sapiens
Source: GenCC gene-disease validity submissions

Genes (1):
- GRHL2 (grainyhead like transcription factor 2): strong (autosomal dominant, PanelApp Australia) PMID:19415813 PMID:25152456

Disease: corneal dystrophy, posterior polymorphous, 4
Identifier: MONDO:0054832
